female gamete generation (GO:0007292)
Caenorhabditis elegans, WormEnrichr library GO Biological Process GeneRIF

Set type: genes linked to the term through PubMed papers that mention both

Genes (10):
- apr-1 (Adenomatous polyposis coli protein;Adenomatous polyposis coli protein-related protein 1)
- dna-2 (DNA replication ATP-dependent helicase/nuclease DNA2)
- F47G4.4 (WD_REPEATS_REGION domain-containing protein)
- fzy-1 (WD repeat-containing protein fzy-1)
- gld-1 (Female germline-specific tumor suppressor gld-1)
- gpr-1 (G-protein regulator 1)
- mei-1 (Meiotic spindle formation protein mei-1)
- plst-1 (Calponin-homology (CH) domain-containing protein)
- puf-8 (PUM-HD domain-containing protein)
- zyg-9 (Zygote defective protein 9)
